# cervical cancer

Organism: Homo sapiens
Source: Harmonizome dataset GWASdb SNP-Disease Associations
Set type: disease
Association: gene-disease associations by manual GWAS curation
Measurement: genetic association by data aggregation from genome-wide association and other genetic association studies

A female reproductive organ cancer that is located_in the cervix. (Human Disease Ontology, DOID_4362)

Genes (11):
EXOC1 HLA-DPB1 CTNNA3 HLA-B MAGI2 NELFE CGN EGFR HLA-DPA1 FANCL NFYC

Link: http://jjwanglab.org/gwasdb/gwasdb2/gwasdb2/go_trait/DOID:4362
